# optic vesicle morphogenesis

Organism: Danio rerio
Source: ZFIN single-gene phenotypes, by affected structure or process
Aspect: biological process

The developmental process pertaining to the formation and shaping of the optic vesicle. This process begins with the specific processes that contribute to the appearance of the vesicle and ends when the vesicle has evaginated. The optic vesicle is the evagination of neurectoderm that precedes formation of the optic cup.

Genes whose perturbation gives this phenotype (2):
- efnb2a (ephrin B2a): (disrupted) efnb2a<hu3393/hu3393> ZDB-PUB-130918-20
- rax (retina and anterior neural fold homeobox): (process quality) rx3<s399/s399> ZDB-PUB-091221-5

Further genes annotated to more specific terms (3):
plxna2 sema6a traf4a

Identifier: GO:0003404
Parent terms: is a embryonic morphogenesis; is a tissue morphogenesis; part of embryonic camera-type eye morphogenesis
Child terms with annotated genes: optic vesicle formation (2); optic vesicle elongation (1)
